# urinary tract neoplasm

Organism: Homo sapiens
Source: Harmonizome dataset GWASdb SNP-Phenotype Associations
Set type: phenotype
Association: gene-phenotype associations by manual GWAS curation
Measurement: genetic association by data aggregation from genome-wide association and other genetic association studies

An organ system benign neoplasm that is located_in the kidneys, ureteres, bladder or urethra. (Human Disease Ontology, DOID_731)

Genes (119):
TACC3, DLG2, TCN2, PSCA, CLPTM1L, SLC14A1, NHS, EPAS1, MYNN, ITPR2, ZEB2, SCARB1, LSP1, PCSK9, UGT1A10, CDKAL1, PDZD2, PAG1, MEOX2, MCF2L, DDX1, CEP85L, ENPEP, USP10, APBA2,
TMEM44, KAT2B, CCDC3, LINC00189, DCC, COL13A1, ABCC1, LRRC31, FARP1, CACNA1C, OGFRL1, FRMD8, ABLIM1, ASCC2, PCSK6, IQSEC3, MAN1B1, SHROOM3, LOC146513, MIR99AHG, SNAP47, CNTN4, LOC100507462, ZMYND15, TTYH1,
LOC100507195, BIN2, RGS6, BTNL2, CELA1, ALKBH6, DOCK1, FUT2, KIRREL3, CLIP3, SRGAP1, NIBAN1, ST8SIA6, SORBS2, PTPRO, PAQR5, GPA33, ADARB2, AIFM2, SP100, KCNJ6, ROR1, GTSF1, RNF168, FAM13A,
DPH6, EML2, FOXP1, MRPL23, ARHGEF10, PPA2, GRM5, PRKN, GNAI1, NUDT3, PITPNM3, DOCK5, CDH23, DGKI, TMEM222, CEP128, GSG1, DAB1, PKHD1, GABRB1, CACNA1A, AADACL3, ARID1A, INSC, GALNT18,
LOXHD1, MARCHF1, MTHFR, SLIT3, MROH2A, RAI1, MTUS1, ADGRB3, SASH1, ONECUT2, GPR17, CACNB4, LARGE1, CASC15, AXIN2, ZC3HC1, DNAH12, IZUMO1, TMEM132D

Link: http://jjwanglab.org/gwasdb/gwasdb2/gwasdb2/go_trait/HP:0010786
